Organism: Canis lupus familiaris
Source: Gene Ontology annotations
Aspect: biological process
Evidence codes: IBA biological aspect of ancestor; IEA electronic annotation

Genes annotated directly (3):
- NUP133 (nucleoporin 133): involved in, IBA; IEA
- NUP155 (nucleoporin 155): involved in, IBA; IEA
- LDB1 (LIM domain binding 1): involved in, IEA

Further genes annotated to more specific terms (4):
NUP107, NUP160, PCID2, NUP98

GO term: transcription-dependent tethering of RNA polymerase II gene DNA at nuclear periphery
The chromosome organization process in which the DNA sequence containing a gene transcribed by RNA polymerase II is maintained in a specific location at the nuclear periphery. In S. cerevisiae, this process involves cis-acting DNA sequences such as the TATA box and upstream activating sequence (UAS) elements, trans-acting transcriptional activators, and also the 3'-UTR of the transcript.
Identifier: GO:0000972
Parent terms: is a chromosome organization
Child terms with annotated genes: post-transcriptional tethering of RNA polymerase II gene DNA at nuclear periphery (4)
